Organism: Mus musculus
Source: miEAA, miRWalk GO mature

microRNAs (5):
mmu-miR-122-5p, mmu-miR-125b-5p, mmu-miR-298-5p, mmu-miR-351-5p, mmu-mir-483

microRNA set: GO0034116 positive regulation of heterotypic cell cell adhesion
